microRNA set: positive regulation of glucose mediated signaling pathway (GO:1902661)
Species: Mus musculus
Database: miEAA, GO Annotations indirect mature

microRNAs (15):
- mmu-miR-124-3p
- mmu-miR-136-5p
- mmu-miR-181a-5p
- mmu-miR-181b-5p
- mmu-miR-181c-5p
- mmu-miR-181d-5p
- mmu-miR-1a-3p
- mmu-miR-206-3p
- mmu-miR-324-3p
- mmu-miR-329-3p
- mmu-miR-362-3p
- mmu-miR-377-3p
- mmu-miR-466f-3p
- mmu-miR-466i-3p
- mmu-miR-543-3p
